Set: PMC7398577 F3
Species: Homo sapiens
Database: Enrichr library PFOCR Pathways 2023
Study: PMC7398577
Set type: genes read from a pathway figure of a published paper
Resource: https://pfocr.wikipathways.org/

Genes (9):
- CCL5 (C-C motif chemokine ligand 5)
- CD4 (CD4 molecule)
- CTSB (cathepsin B)
- CXCL11 (C-X-C motif chemokine ligand 11)
- ERAP1 (endoplasmic reticulum aminopeptidase 1)
- IFI30 (IFI30 lysosomal thiol reductase)
- MICA (MHC class I polypeptide-related sequence A)
- MICB (MHC class I polypeptide-related sequence B)
- MILL2
